microRNA set: digestive tract development (GO:0048565)
Species: Homo sapiens
Database: miEAA, GO Annotations indirect mature

microRNAs (221):
hsa-let-7a-5p, hsa-let-7b-5p, hsa-let-7c-3p, hsa-miR-1-3p, hsa-miR-106a-5p, hsa-miR-106b-5p, hsa-miR-1207-5p, hsa-miR-122-3p, hsa-miR-1234-3p, hsa-miR-1238-3p, hsa-miR-124-3p, hsa-miR-125b-5p, hsa-miR-1262, hsa-miR-127-5p, hsa-miR-128-3p, hsa-miR-1283, hsa-miR-1286, hsa-miR-129-5p, hsa-miR-1296-5p, hsa-miR-136-5p, hsa-miR-137-3p, hsa-miR-145-5p, hsa-miR-146b-5p, hsa-miR-150-5p, hsa-miR-155-3p,
hsa-miR-155-5p, hsa-miR-17-5p, hsa-miR-181c-5p, hsa-miR-183-5p, hsa-miR-185-5p, hsa-miR-186-3p, hsa-miR-186-5p, hsa-miR-18a-3p, hsa-miR-1909-3p, hsa-miR-193b-3p, hsa-miR-199b-5p, hsa-miR-19a-3p, hsa-miR-19b-1-5p, hsa-miR-200b-3p, hsa-miR-200c-3p, hsa-miR-20a-3p, hsa-miR-20a-5p, hsa-miR-20b-5p, hsa-miR-21-5p, hsa-miR-210-3p, hsa-miR-216a-3p, hsa-miR-218-5p, hsa-miR-221-3p, hsa-miR-222-3p, hsa-miR-2277-3p,
hsa-miR-24-3p, hsa-miR-302a-3p, hsa-miR-302b-3p, hsa-miR-302c-3p, hsa-miR-302d-3p, hsa-miR-302e, hsa-miR-30b-5p, hsa-miR-3130-3p, hsa-miR-3192-5p, hsa-miR-3193, hsa-miR-324-5p, hsa-miR-335-5p, hsa-miR-34a-5p, hsa-miR-3606-3p, hsa-miR-3620-3p, hsa-miR-365a-3p, hsa-miR-365b-3p, hsa-miR-3667-3p, hsa-miR-3681-3p, hsa-miR-3685, hsa-miR-369-3p, hsa-miR-372-3p, hsa-miR-373-3p, hsa-miR-377-3p, hsa-miR-382-3p,
hsa-miR-3914, hsa-miR-3936, hsa-miR-412-3p, hsa-miR-421, hsa-miR-423-5p, hsa-miR-4252, hsa-miR-4270, hsa-miR-4278, hsa-miR-429, hsa-miR-4292, hsa-miR-4300, hsa-miR-4305, hsa-miR-4306, hsa-miR-4433a-3p, hsa-miR-4433b-3p, hsa-miR-4441, hsa-miR-4462, hsa-miR-4467, hsa-miR-4477a, hsa-miR-4480, hsa-miR-4490, hsa-miR-4504, hsa-miR-451a, hsa-miR-4520-5p, hsa-miR-4524b-3p,
hsa-miR-4635, hsa-miR-4644, hsa-miR-4663, hsa-miR-4666b, hsa-miR-4688, hsa-miR-4691-5p, hsa-miR-4701-3p, hsa-miR-4704-3p, hsa-miR-4722-5p, hsa-miR-4738-5p, hsa-miR-4760-3p, hsa-miR-4763-3p, hsa-miR-4774-5p, hsa-miR-4775, hsa-miR-4787-5p, hsa-miR-4793-3p, hsa-miR-484, hsa-miR-486-3p, hsa-miR-500a-3p, hsa-miR-504-5p, hsa-miR-508-5p, hsa-miR-512-3p, hsa-miR-513a-3p, hsa-miR-513c-3p, hsa-miR-517-5p,
hsa-miR-5186, hsa-miR-5192, hsa-miR-519d-3p, hsa-miR-520a-3p, hsa-miR-520b-3p, hsa-miR-520c-3p, hsa-miR-520d-3p, hsa-miR-520d-5p, hsa-miR-520e-3p, hsa-miR-520g-3p, hsa-miR-520h, hsa-miR-524-5p, hsa-miR-526b-3p, hsa-miR-548a-5p, hsa-miR-548ab, hsa-miR-548ad-5p, hsa-miR-548ae-5p, hsa-miR-548ak, hsa-miR-548am-5p, hsa-miR-548ap-5p, hsa-miR-548aq-5p, hsa-miR-548ar-5p, hsa-miR-548as-5p, hsa-miR-548au-5p, hsa-miR-548ay-5p,
hsa-miR-548b-5p, hsa-miR-548bb-5p, hsa-miR-548c-5p, hsa-miR-548d-5p, hsa-miR-548h-5p, hsa-miR-548i, hsa-miR-548j-5p, hsa-miR-548o-5p, hsa-miR-548w, hsa-miR-548y, hsa-miR-549a-3p, hsa-miR-559, hsa-miR-5591-5p, hsa-miR-5684, hsa-miR-590-3p, hsa-miR-596, hsa-miR-604, hsa-miR-6085, hsa-miR-6090, hsa-miR-6132, hsa-miR-615-3p, hsa-miR-647, hsa-miR-6511b-5p, hsa-miR-6512-3p, hsa-miR-664a-3p,
hsa-miR-670-3p, hsa-miR-6720-5p, hsa-miR-6721-5p, hsa-miR-6722-3p, hsa-miR-6726-5p, hsa-miR-6730-3p, hsa-miR-6736-5p, hsa-miR-6743-5p, hsa-miR-6749-3p, hsa-miR-6754-5p, hsa-miR-6762-3p, hsa-miR-6770-3p, hsa-miR-6777-3p, hsa-miR-6780a-3p, hsa-miR-6783-5p, hsa-miR-6789-5p, hsa-miR-6791-5p, hsa-miR-6792-3p, hsa-miR-6804-3p, hsa-miR-6807-5p, hsa-miR-6811-5p, hsa-miR-6813-5p, hsa-miR-6820-5p, hsa-miR-6824-5p, hsa-miR-6827-5p,
hsa-miR-6836-5p, hsa-miR-6842-3p, hsa-miR-6849-3p, hsa-miR-6881-3p, hsa-miR-7107-5p, hsa-miR-7111-3p, hsa-miR-7160-5p, hsa-miR-766-3p, hsa-miR-7703, hsa-miR-8055, hsa-miR-8063, hsa-miR-8065, hsa-miR-8077, hsa-miR-8084, hsa-miR-8485, hsa-miR-873-5p, hsa-miR-877-3p, hsa-miR-877-5p, hsa-miR-888-3p, hsa-miR-920, hsa-miR-93-5p
